regulation of plasma lipoprotein particle levels
Bos taurus, Gene Ontology annotations

Any process involved in the maintenance of internal levels of plasma lipoprotein particles within an organism.

Identifier: GO:0097006
Parent terms: is a regulation of biological process
Child terms with annotated genes: plasma lipoprotein particle remodeling (15); plasma lipoprotein particle assembly (12); plasma lipoprotein particle clearance (13)
Aspect: biological process
Evidence codes: IEA electronic annotation; ISS sequence or structural similarity

Genes annotated directly (3):
- APOE (apolipoprotein E): involved in, IEA
- BLOC1S6 (biogenesis of lysosomal organelles complex 1 subunit 6): involved in, IEA
- DGAT2 (diacylglycerol O-acyltransferase 2): involved in, ISS

Further genes annotated to more specific terms (30):
LDLR ADIPOQ APOC2 MTTP LIPG DGAT1 SOAT2 PNLIPRP3 LPCAT3 PLA2G3 APOA5 APOA1 PNLIP ACSL3 LIPC CD36 CIDEB LOC518526 ABCA1 LPL EHD1 VLDLR APOB PNLIPRP2 SCARB1
ABCA5 APOH APOA4 ABCA7 APOA2
